abnormality of skull size
Homo sapiens, Harmonizome dataset HPO Gene-Disease Associations

Any abnormality of the size of the skull. (Human Phenotype Ontology, HP_0000240)

Link: http://compbio.charite.de/hpoweb/showterm?id=HP:0000240
Set type: phenotype
Association: gene-phenotype associations by mapping disease genes to disease phenotypes
Measurement: association by data aggregation

Genes (704):
NR5A1, MYH3, SLC20A2, HSPG2, AP4S1, ELAC2, CD96, NDE1, COX15, MVK, PEX6, INPP5E, FOXG1, ARL6, STRADA, DNA2, RAB39B, PYCR1, TBX2, IGBP1, SMARCB1, CNTN4, CLPP, L1CAM, JAM3,
NLRP3, CHRNA1, TSEN54, MPC1, TUBG1, WT1, DOLK, SNX3, PNKP, CHL1, RAD51C, WDPCP, NDUFS3, SLC16A2, DGUOK, FIG4, MTFMT, POMT2, DNMT3B, MT-CO1, PEX13, MYCN, CC2D2A, LRP4, ERCC5,
SUCLA2, CDK5RAP2, PAX6, RAI1, MT-ND6, RNASEH2C, KIT, TBX1, CLIP2, BBS10, COG4, TMEM216, NDUFAF2, PUF60, DHCR24, MT-ND5, RBBP8, MOCS1, STAMBP, EIF2B5, MLC1, ETFA, ST3GAL5, SLX4, AP4M1,
EIF2AK3, OFD1, PUS1, BCAP31, IKBKG, OCLN, SH2B1, POMGNT2, PEX12, IDS, ABCC9, PEX5, TBC1D7, ATR, TRIM32, SOS1, MPDZ, POC1A, ERCC4, ZIC2, TUBB2B, VRK1, PALB2, NDUFS6, SEC23A,
PAK3, EXT1, HEPACAM, PTS, IDUA, PTCH2, KAT6B, CDKL5, AAAS, KRAS, TRIP11, PPT1, EFEMP2, BLM, ERCC3, CLP1, PIGO, PLP1, CUL4B, FARS2, NIN, POR, IGF1R, MOCS2, EXOSC3,
ITCH, AKT3, KIF5C, TERT, DIS3L2, ATP6V0A2, EIF2B1, SMC3, BDNF, TRMT10A, NUBPL, ADK, LIG4, OCA2, SYN1, TFAP2A, CPT2, ZNF592, ALG3, DYRK1A, FMR1, UBE2A, KIF2A, QDPR, PHC1,
PEX26, ERCC1, BBS12, FANCE, MT-TQ, ACE, RNU4ATAC, FBN1, CCND2, ERCC2, RPGRIP1L, AGGF1, B3GLCT, ACAN, NDP, SIL1, KCNJ8, PAX3, B3GALNT2, BMP4, TAT, PTF1A, SMARCA4, NDUFS2, SLC35A3,
AKT1, GJB4, HHAT, GLI2, RAD50, XYLT1, TECPR2, CDON, IFT80, BRWD3, WASHC5, PCNT, BUB1, NOTCH2, PSMC3IP, KCNQ1OT1, TMEM165, YARS2, CREBBP, EZH2, PAFAH1B1, ACO2, PEX7, POMK, ASXL1,
TCTN2, FANCF, CHRND, NTNG1, TBC1D20, NDUFB3, EPHX1, HBA2, CTNNB1, PEX10, SDHD, ARFGEF2, MED12, PITX1, MTM1, TUBB3, ZDHHC9, PEX1, ZBTB24, PEX11B, ETFDH, SLC25A1, MT-CO3, ANKRD11, COG1,
WNT5A, BRAF, SPTAN1, KCNJ2, TCF12, TAF2, TUBB4A, VARS2, LIAS, ZEB2, B9D2, TSEN34, SNAI2, FAM20A, ATP7A, HDAC6, MT-ND1, CYFIP1, HDAC8, GPC3, CEP57, GCDH, ADSL, REN, GPC4,
CHD7, DHFR, RAB40AL, VPS33B, INPPL1, UPB1, PEX19, KNL1, GFAP, SALL1, FANCG, FBXL4, CHRNA7, ALG13, SEMA5A, EFNB1, RAB3GAP1, GUSB, MBTPS2, GP1BB, ACTG1, IFT43, LAMB1, AP4B1, B9D1,
BBS9, SOST, DHCR7, EMG1, RFC2, ACTG2, TREX1, MPLKIP, HIRA, LETM1, ERCC6L2, GAD1, PTCH1, TTI2, COL4A1, TCF4, GMPPB, SHH, NHEJ1, MT-CO2, FGFR1, GJB3, RAPSN, SF3B4, FANCB,
ADAT3, DPYD, RAB3GAP2, PTHLH, STT3B, TRAPPC11, LRP5, DOCK6, TMCO1, NDUFV1, COMT, DDX11, FKTN, PTEN, HES7, DKC1, RNF168, KCNT1, CPAP, HDAC4, TMEM70, COG6, CTCF, PLCB4, RTTN,
IFT140, C12orf57, AGA, NIPBL, PGAP3, NF1, FANCC, AGT, CEP290, AP1S2, DNM1L, AGTR1, MT-TF, VPS53, ORC1, PORCN, VPS13B, RNASEH2A, NDUFAF1, FRAS1, FREM1, STT3A, B4GALT7, DPM2, FTO,
HMGB3, PAH, TBX4, SPRED1, RBM28, KLLN, LTC4S, ASPA, SOX2, MT-TS1, ARID1B, SLC6A8, FANCM, DYNC1H1, BBS4, MCPH1, PGAP2, MT-TH, KIF11, ERCC6, IFT27, CASK, SLC35D1, FOXRED1, NSD2,
PCNA, GATA4, HCFC1, D2HGDH, NOP10, DYM, PDHA1, PEX16, TBX6, IHH, PSAT1, GLI3, MAPK1, UBE3B, MED17, MAP2K1, IBA57, TCTN3, TMEM231, SNRPN, FH, BCOR, SEPSECS, ARX, CRPPA,
EIF2B3, FREM2, POMGNT1, MRPS22, CLCN7, VTI1A, ARSL, ELN, EIF2B4, PHGDH, MT-TS2, G6PC3, TUBA1A, INSR, SLC9A6, KMT2D, SMARCE1, SLC12A6, B3GNT1, GNAS, CEP152, MAP2K2, MESP2, PNPO, GNAI3,
GTF2I, CDC6, CTNND2, GJA1, TCIRG1, MKKS, BBS1, BRCA2, HBA1, ADAR, CHRNG, QARS, PDGFRB, UPF3B, KANSL1, GNPAT, GMPPA, SOX11, RIT1, PTDSS1, SUFU, TUBB, GATA6, SMARCA2, IGF1,
MECP2, CRKL, NAA10, NSDHL, KCTD7, TUBA8, NDUFAF5, ALG1, BRIP1, ACTB, PIGN, CDKN1C, RNF135, MGAT2, MKS1, MAN2B1, RTEL1, HUWE1, ORC6, KIF7, BUB3, BMP15, ZNF335, CHMP1A, MGME1,
HCCS, RB1, RIPK4, FSHR, PDSS1, MIR17HG, DPAGT1, TTC8, PQBP1, NDUFAF4, SMC1A, CHUK, RPS19, SLC29A3, BBS7, SLC35C1, PIGT, LIMK1, B4GALT1, NDUFAF3, EHMT1, RNASET2, ARHGAP31, RXYLT1, ARNT2,
SNAP29, BMP2, PLG, RNASEH2B, ARSB, GRIA3, FKRP, KCNJ1, RARS2, AUH, NDUFS4, AP3B1, LZTFL1, FLII, LARGE1, COX7B, ASPNAT, DLAT, SPR, ZBTB18, ROR2, PIK3CA, SHANK3, SKI, MASP1,
DYNC2H1, TBCE, TRIM37, SC5D, STIL, CEP135, HOXD13, LFNG, MCOLN1, GTF2IRD1, LEMD3, ACADSB, NSD1, NDUFS1, SLC26A2, RAB18, ARVCF, AP4E1, COL2A1, SYNGAP1, NDUFB9, PDGFB, AMER1, ALDH3A2, FGFR2,
GRIP1, PEX14, SETBP1, CRBN, EPG5, XPA, TNFSF11, ERCC8, TINF2, SOX9, EFTUD2, WWOX, THOC6, SLC25A19, MBD5, KDM5C, TUFM, CTSD, SLC2A10, FANCL, ANKH, UBE3A, SAMHD1, THRA, MT-TL1,
NSUN2, PEX3, TRAPPC9, KDM6A, BBS2, CHN1, TBL2, AMPD2, CDT1, EIF2B2, PDHX, IFIH1, MTHFR, PMM2, NEXMIF, PIK3R2, LINS1, ATP10A, BAZ1B, MYH8, PIGA, HRAS, NDUFA1, RAD21, HSD17B4,
DPM1, SMAD4, SHOC2, SIX3, ARID1A, ETFB, RPGRIP1, MCM4, SIM1, TMEM67, ZBTB16, TUBGCP6, DLL3, NALCN, DYNC2I1, DYNC2I2, SDHB, FANCD2, LBR, SCN1A, ASPM, SUMF1, SERPINH1, ASNS, FAM20C,
ATRIP, NDUFV2, MEIS2, ANK1, KIF22, TBC1D24, ESCO2, HSPD1, LARP7, PEX2, DLD, COQ9, UFD1, EP300, UBR1, CEP63, VIPAS39, OPHN1, FANCA, SP110, GBA1, SDHC, GLYCTK, SNX10, CCDC22,
PIEZO2, ORC4, H19, GTF2H5, RUNX2, TNFRSF11B, GFM1, FGFR3, BCR, GNAQ, CHKB, ATRX, WDR62, KIFBP, RBPJ, AIMP1, NFIX, BUB1B, ERF, POLG, RPS6KA3, MMACHC, BBS5, SLC35A2, ATPAF2,
NRAS, ELOVL4, ANTXR2, POMT1, MT-TW, TRPS1, DPP6, NBN, NDUFA11, MT-ND4, POLE, L2HGDH, FANCI, PHF6, ZNF469, RELN, ZBTB20, FAM111A, LRP2, C2CD3, HEXB, SLC2A1, SEMA3E, CYB5R3, SLC25A22,
SATB2, WDR35, IER3IP1, NELFA
